Organism: Homo sapiens
Source: Enrichr library Rummagene transcription factors
Set type: gene sets mined from supplementary tables of open-access papers
Resource: https://rummagene.com/

Genes (25):
TYK2, IRAK1, IFI27, IFNAR1, IFITM2, STAT1, OAS2, TRAF3, IFI27L1, IRF7, IFNAR2, TANK, JAK1, IFITM1, MYD88, IRF3, MAVS, TBK1, IFITM3, IFI27L2, TBKBP1, IKBKE, AZI2, SP100, TREX1

Set: PMC10349640-fimmu-14-1181121.pdf-6-STAT2 STAT2
Study: PMC10349640
